Set: astemizole BOSS
Species: Homo sapiens
Database: Enrichr library DSigDB
Set type: genes related to a drug: targets, kinase assay hits, perturbation signatures and literature links
Resource: http://tanlab.ucdenver.edu/DSigDB/DSigDBv1.0/

Genes (34):
ABCB1, APAF1, APLNR, AR, AVPR1A, CACNA1H, CYP19A1, CYP2C8, CYP2D6, DRD1, GMNN, GNA15, HPSE, IDH1, IL1B, ITGA4, JAK2, KCNH1, LYZ, MAP4K2, MDM2, MDM4, MITF, MMP14, MPO,
OXTR, PAX8, PPARD, PPARG, STK33, TAAR1, TDP1, TP53, UBE2N
